GO term: mitotic spindle organization
Species: Homo sapiens
Database: Gene Ontology annotations
Description: A process that is carried out at the cellular level which results in the assembly, arrangement of constituent parts, or disassembly of the microtubule spindle during a mitotic cell cycle.
Identifier: GO:0007052
Synonyms: mitotic spindle organisation; spindle organization and biogenesis during mitosis
Parent terms: is a spindle organization; is a microtubule cytoskeleton organization involved in mitosis
Child terms with annotated genes: mitotic spindle elongation (11); mitotic spindle disassembly (3); mitotic spindle assembly (50)
Aspect: biological process
Evidence codes: IBA biological aspect of ancestor; IDA direct assay; IEA electronic annotation; IMP mutant phenotype; ISS sequence or structural similarity; NAS non-traceable author statement; TAS traceable author statement

Genes annotated directly (48):
- PLK1 (polo like kinase 1): involved in, TAS; IBA
- SBDS (SBDS ribosome maturation factor): involved in, IDA PMID:18324336
- GPSM2 (G protein signaling modulator 2): involved in, IMP PMID:21816348
- PCNT (pericentrin): involved in, IMP (occurs in fibroblast) PMID:25220058; IBA
- CDKL5 (cyclin dependent kinase like 5): involved in, IDA PMID:28740074
- CLTB (clathrin light chain B): involved in, NAS PMID:21297582
- CENPE (centromere protein E): involved in, IMP PMID:25908662
- TBCE (tubulin folding cofactor E): involved in, IMP PMID:27666369
- NEK6 (NIMA related kinase 6): involved in, TAS
- RCC1 (regulator of chromosome condensation 1): involved in, IDA PMID:15014043
- ILK (integrin linked kinase): involved in, IMP PMID:18283114
- STMN1 (stathmin 1): acts upstream of or within, IDA PMID:9271428
- KIF3B (kinesin family member 3B): involved in, TAS PMID:16298999
- CLASP2 (cytoplasmic linker associated protein 2): involved in, IMP PMID:16866869; IEA
- TACC2 (transforming acidic coiled-coil containing protein 2): involved in, IEA
- KIF11 (kinesin family member 11): involved in, TAS PMID:8548803
- FAM110A (family with sequence similarity 110 member A): involved in, IMP PMID:34080749
- SPC25 (SPC25 component of NDC80 kinetochore complex): involved in, IMP PMID:14699129
- CKAP5 (cytoskeleton associated protein 5): involved in, NAS PMID:21297582; IBA
- RMDN1 (regulator of microtubule dynamics 1): involved in, ISS
- WDR62 (WD repeat domain 62): acts upstream of or within, IMP PMID:24388750 | involved in, IBA
- AURKA (aurora kinase A): involved in, IEA; IBA
- STIL (STIL centriolar assembly protein): acts upstream of or within, IMP PMID:22349705 | involved in, IBA
- TNKS (tankyrase): involved in, TAS PMID:17026964
- NUDC (nuclear distribution C, dynein complex regulator): involved in, IMP PMID:25789526
- CEP126 (centrosomal protein 126): involved in, IMP PMID:24867236; IEA
- SUN2 (Sad1 and UNC84 domain containing 2): involved in, TAS PMID:10375507
- TTK (TTK protein kinase): involved in, TAS PMID:7737118
- CCDC66 (coiled-coil domain containing 66): involved in, IMP PMID:35849559
- RAN (RAN, member RAS oncogene family): involved in, TAS PMID:10408446
- CLASP1 (cytoplasmic linker associated protein 1): involved in, IMP PMID:16866869; IEA
- MAP4 (microtubule associated protein 4): acts upstream of or within, IMP PMID:21822276
- CFAP100 (cilia and flagella associated protein 100): involved in, IMP PMID:40593606
- DCTN2 (dynactin subunit 2): involved in, IMP PMID:8647893; IBA
- INTS13 (integrator complex subunit 13): acts upstream of or within, IMP PMID:23097494
- PLK2 (polo like kinase 2): involved in, IDA PMID:19001868; ISS; IBA; IEA
- NDC80 (NDC80 kinetochore complex component): involved in, IMP PMID:14699129
- CLTC (clathrin heavy chain): involved in, NAS PMID:21297582
- TACC3 (transforming acidic coiled-coil containing protein 3): involved in, NAS PMID:21297582; IEA
- EML1 (EMAP like 1): involved in, ISS; IEA
- KIF2A (kinesin family member 2A): involved in, IDA PMID:18411309
- MAP1S (microtubule associated protein 1S): involved in, IMP PMID:17234756
- DYNC1H1 (dynein cytoplasmic 1 heavy chain 1): involved in, NAS PMID:8227145; IBA
- CLTA (clathrin light chain A): involved in, NAS PMID:21297582
- CCNB1 (cyclin B1): involved in, IMP PMID:18195732
- EFHC1 (EF-hand domain containing 1): involved in, IMP PMID:19734894; IMP PMID:28370826; IBA
- BCCIP (BRCA2 and CDKN1A interacting protein): involved in, IMP PMID:28394342; IEA
- TACC1 (transforming acidic coiled-coil containing protein 1): involved in, IEA

Genes annotated directly: involved in, IBA (16):
- AURKB (aurora kinase B)
- AURKC (aurora kinase C)
- BIRC5 (baculoviral IAP repeat containing 5)
- CENPH (centromere protein H)
- CEP57 (centrosomal protein 57)
- CEP57L1 (centrosomal protein 57 like 1)
- DCTN6 (dynactin subunit 6)
- DLGAP5 (DLG associated protein 5)
- KIF4A (kinesin family member 4A)
- KIF4B (kinesin family member 4B)
- NUF2 (NUF2 component of NDC80 kinetochore complex)
- PLK3 (polo like kinase 3)
- PLK5 (polo like kinase 5 (inactive))
- PTPA (protein phosphatase 2 phosphatase activator)
- TUBG1 (tubulin gamma 1)
- TUBG2 (tubulin gamma 2)

Complexes and other annotated entities (2):
- CLTA-CLTC-CKAP5-TACC3, mitotic spindle organizing complex: involved in, NAS PMID:21297582
- CLTB-CLTC-CKAP5-TACC3, mitotic spindle organizing complex: involved in, NAS PMID:21297582

Further genes annotated to more specific terms (41):
AAAS, ABRAXAS1, ABRAXAS2, AFG2B, ARHGEF10, CCDC61, CDCA8, CEP192, CHEK2, FLNA, GOLGA2, INCENP, KANSL1, KANSL3, KIF15, KIF23, KIFC1, KPNB1, LSM14A, MAP10, MAP9, MISP, MZT1, PIBF1, PRC1,
PRICKLE1, RAB11A, RACGAP1, RANGRF, RHOA, SMC1A, SMC3, SPAST, SPICE1, STAG1, STAG2, TPX2, UHRF1, VCP, WRAP73, ZNF207
